Organism: Homo sapiens
Source: miEAA, NPInter precursor

microRNAs (3):
- hsa-mir-30c-1
- hsa-mir-24-1
- hsa-mir-320a

microRNA set: BLMH
